Gene set: HMC18
Species: Homo sapiens
Database: Harmonizome dataset CCLE Cell Line Gene CNV Profiles
Description: cell line derived from breast (Cancer Cell Line Encyclopedia)
Set type: cell line
Association: gene-cell line associations by copy number variation of gene across cell lines
Measurement: copy number variation by microarray

High copy number (283):
MUC4, TFB1M, NOX3, MIR21, VMP1, MIR514A2, MIR514A3, NAP1L1, PHLDA1, HBZ, TUBD1, ZNF14, ADGRL3, NBEA, PTPN18, VMA22, IMP4, SMPD4, MZT2B, TUBA3E, RAB6D, LINC01120, CADM1, CCDC74A, AQP7P1,
MIR548I3, LOC401010, NAPA-AS1, NAPA, KRR1, GLIPR1, PTGER4P2-CDK2AP2P2, FAM27B, FGF7P6, LOC440910, POTEE, MIR4784, LOC150776, SPATA31A3, FAM74A3, CLDN20, LINC00900, PRDM12, EXOSC2, RNASE11, RNASE12, RNASE9, TNFRSF19, RBFOX3, TNFRSF9,
PARK7, ERRFI1, MZT2A, RNASE10, PNP, FUBP3, SLC14A2, TEP1, OSGEP, KLHL33, APEX1, PIP4P1, PCDH9, FAM74A4, PTS, PLET1, BCO2, IL18, TEX12, SDHD, TIMM8B, FDXACB1, CFAP68, MIR4737, RNFT1,
TBC1D3P1-DHX40P1, WFDC21P, LOC653653, PIH1D2, DLAT, NKAPD1, CRYAB, DIXDC1, C11orf52, HSPB2-C11orf52, HSPB2, HEATR6, ACSS2, MIR499A, MYH7B, MIR499B, GSS, OR4F17, RPS6KB1, TUBA3D, OR11H4, OR11H6, ALG9, PPP2R1B, GGT7,
HOATZ, LAYN, LINC00327, NFX1, TRPC4AP, RASSF9, MIR4475, SIK2, ZNF658, ABL1, CHMP5, BAG1, SPINK4, CCNA1, SERTM1, FAM74A1, MAB21L1, MTUS2, MIR570, SUGT1P1, ANKRD18B, B4GALT1, SOHLH2, SPART-AS1, SPART,
DCLK1, SDHAP2, LINC00457, ZAR1L, N4BP2L1, LINC01002, MICOS10P1, N4BP2L2-IT2, N4BP2L2, SPINK13, FAM9C, SPATA31A1, RFC3, MELK, CLTA, EEF1DP3, CCIN, BRCA2, ANXA2P2, PTENP1, PDS5B, OR2S2, ARHGAP5-AS1, RECK, TMSB4X,
GNE, KL, LINC00423, STARD13-AS, RNU6-76P, GLIPR2, HINT2, SPAG8, FAM221B, SPAAR, OR13J1, TMEM8B, HRCT1, CCDC169, CCDC169-SOHLH2, AKAP6, ARHGAP5, NUBPL, RNF38, MIR548AE2, BCLAF3, NPR2, ZBTB20, RCBTB1, PHF11,
SH3KBP1, ARL11, MIR548F3, MUC20, HSPH1, RNU6-78P, RXFP2, LOC388692, L3MBTL1, SGK2, IFT52, GTSF1L, MYBL2, STARD13, SRSF6, PAX5, SOCS6, CFAP99, IWS1, ERCC3, MIR4783, PROC, MAP3K2, CYP27C1, RNF4,
USP15, LRPAP1, HS6ST1, SLC75A1, NOP14-AS1, NOP14, ADD1, HTT-AS, TECTB, GRK4, GYPC, AQP7P3, MIR4800, HAUS3, MXD4, ZFYVE28, HGFAC, UGGT1, LINC00955, TNIP2, GPR17, LIMS2, MYO7B, SFT2D3, TMED11P,
RNF212, SAP130, POLR2D, AMMECR1L, SH3BP2, FAM193A, A2M-AS1, A2M, LINC00612, CTBP1-DT, LOC100130872, CTBP1, MSANTD1, HTT, RHD, DOK7, WDR33, SPON2, TMEM175, GAK, TRPT1, FRY, IDUA, DGKQ, OSER1-DT,
OSER1, JPH2, RIMS4, KCNK15, CCN5, UVSSA, CRIPAK, FERMT3, RAB6C, RAB6C-AS1, NPAS3, LOC389033, B3GLCT, FKBP2, REXO2, VEGFB, NUDT22, DNAJC4, GUCY2GP, ATP5ME, FGFRL1, SLC26A1, PIGG, GDAP1L1, NXPE4,
NXPE1, IL7, ZC2HC1A, PKIA, ZNF721, STIP1, FITM2, HEY1

Low copy number (267):
GTF3C5, RALGDS, GFI1B, ZNF277, CELP, MIR4669, MRO, RYR3, RXRA, MAPK4, SLC2A11, MIF, MIF-AS1, DERL3, LRRC19, OR4C11, IFT74, CAAP1, PLAA, LOC100506422, MIR31HG, MIR876, MIR873, ZNF468, CEL,
MEX3C, D21S2088E, TPK1, PCLO, NAA15, GLI3, DHX34, FBXL7, SMARCB1, SUCLG2, ME2, KDM6A, MCUB, IFNA7, IFNA10, HDAC9, SLC25A21, ELAC1, DMRTA1, CCZ1B, RCOR2, MARK2, OR4S2, OR4C6, OR4P4,
LGALS4, STS, CCER2, NFKBIB, SIRT2, RINL, HNRNPL, ECH1, PPP1R15B, ARPIN, MIR5094, PLA2G4C, CABP5, NGRN, CIB1, TTLL13, IDH2, AP3S2, ARPIN-AP3S2, SMAD4, LGALS7B, LINC01239, TUSC1, GRM8, NAA40,
COX8A, ASAP2, FLRT1, CRX, CD44, NPSR1-AS1, GDPGP1, SEMA4B, ZNF710, ELSPBP1, DOCK4, SLC38A2, IFNA16, LGALS7, SLC25A37, ACAN, BABAM2-AS1, RASA1, MALT1, SULT2A1, RPL23AP53, BSPH1, SNAR-C3, SNAR-C4, IL1R1,
RBKS, MIR4263, MTAP, MACROD1, FAM185A, TAF4, C9orf72, IFNK, ZNF609, SPRED2, IFNA17, TMEM165, ZNF257, CRYBG3, ARL6, MTG1, ELAVL2, MOB3B, EQTN, CLOCK, PUDP, GALNT15, IFNA5, TMPRSS11E, CCKAR,
ELOVL2-AS1, MAP2K4, FGF14, OTUB1, IFNA14, LINC01242, IGSF3, KLHL9, ZNF416, ZIK1, ZNF134, ZNF530, ZNF550, ZNF586, ZNF549, FKBP1AP1, ZNF776, LIG1, IFNA6, IFNA13, IFNA2, GALC, LRP5L, ZNF211, ZNF773,
ZSCAN4, ZNF671, LINGO2, APOBEC3B, CHD7, RP9P, TTTY5, RBMY2FP, IFNA22P, ZNF154, ZNF551, ZNF587, ZNF552, SNAR-A12, SNAR-A2, SNAR-A13, SNAR-C5, SNAR-A1, SNAR-C1, SNAR-C2, KBTBD2, NT5C3A, MICAL2, LINC01270, ABCG2,
ZNF587B, GNG7, MDS2, FKBP9, TTTY11, ZNF814, ZNF417, ARSJ, PITX2, ENPEP, IFNA8, LIMS1, IFNA1, ZNF804B, CNTN4, MIR31, APOBEC3A_B, PRR5-ARHGAP8, SPRNP1, AP1AR, FAM241A, TIFA, MIR1243, IFNE, BABAM2,
ARSB, SYCE1, NEUROG2, MIR592, MIR302C, MIR367, MIR302B, MIR302D, MIR302A, LARP7, PRELID2, CWH43, PP12613, SMIM43, ANXA5, PSD3, RBMY1A3P, ZGRF1, LOC645513, DACH2, TEK, EXOSC9, CCNA2, NUDT6, RBMY3AP,
FGF2, MIR1973, LINC01061, TRG-AS1, BBS12, CETN4P, IL21, CDKN2B, PCDH18, IL2, ALPK1, SNORA24, NDST3, SNHG8, MAD2L1, TRAM1L1, BBS7, MIR577, UGT8, TNIP3, BLTP1, IGF1R, FAM66E, PRDM5, METTL14,
PDE5A, CEP170P1, C4orf33, DUX4L7, PCDH10, JADE1, ARLN, FABP2, MYOZ2, TTTY18, TTTY19, MYLK2, ADAD1, TPX2, LINC00616, SLC7A11-AS1, PRSS12
